Organism: Homo sapiens
Source: Gene Ontology annotations
Aspect: molecular function
Evidence codes: IDA direct assay; IEA electronic annotation

Genes annotated directly (1):
- TXNRD1 (thioredoxin reductase 1): enables, IDA PMID:10849437; IEA

GO term: NADPH peroxidase activity
Catalysis of the reaction: H2O2 + H+ + NADPH = 2 H2O + NADP+.
Identifier: GO:0050137
Parent terms: is a peroxidase activity
